ccPL
Caenorhabditis elegans, Alliance of Genome Resources curated wild-type expression

Embryonic coelomocytes

Identifier: WBbt:0004559
Parent terms: is a coelomocyte

Genes expressed here (1):
- pnc-1 (nicotinamidase): (Nematoda Life Stage, in situ reporter) PMID:24753121
